Relations of Homo sapiens CALCB in MSigDB transcription factor motif sets, through Pathway Commons

CALCB has its expression controlled by ESRRA; ZIC3.